Set: TG(20:0/18:3(6Z,9Z,12Z)/20:5(5Z,8Z,11Z,14Z,17Z))
Species: Homo sapiens
Database: Harmonizome dataset HMDB Metabolites of Enzymes
Link: http://www.hmdb.ca/metabolites/HMDB45915
Set type: metabolite
Association: protein-metabolite associations by manual literature curation
Measurement: association by literature curation

Genes (34):
APOA1, APOA4, APOA5, APOB, APOC3, APOE, CD36, CEL, CES1, CETP, CPT1A, CPT1B, CPT2, DGAT1, DGAT2, LIPA, LIPC, LIPE, LIPF, LIPG, LPL, MGLL, MOGAT1, MOGAT2, MOGAT3,
MTTP, P4HB, PLB1, PNLIP, PNLIPRP1, PNLIPRP2, PNPLA3, PNPLA4, SLC27A1
